Organism: Homo sapiens
Source: Enrichr library PheWeb 2019
Set type: genes mapped to variants associated with a trait
Resource: http://pheweb.sph.umich.edu/

Genes (16):
CLIC2, NCAM2, ACTR3B, SLC22A23, LSAMP, IGF1, CPAMD8, ZNF430, PTPRD, ADGRB3, METTL4, STX6, PTER, NUP37, PARPBP, AL162431.1

Set: Disorders of the orbit
